# Cul5-RING ubiquitin ligase complex

Organism: Xenopus tropicalis
Source: Gene Ontology annotations
Aspect: cellular component
Evidence codes: IBA biological aspect of ancestor; IEA electronic annotation; ISS sequence or structural similarity

A ubiquitin ligase complex in which a cullin from the Cul5 subfamily and a RING domain protein form the catalytic core; substrate specificity is conferred by an elongin-BC adaptor and a SOCS/BC box protein.

Genes annotated directly (4):
- cul5 (cullin 5): part of, IBA
- lrrc58 (leucine rich repeat containing 58): part of, ISS
- rnf7 (ring finger protein 7): part of, IEA; IBA
- spsb3 (splA/ryanodine receptor domain and SOCS box containing 3): part of, ISS

Identifier: GO:0031466
Synonyms: CDL5 complex; CRL5 complex; cullin-RING ligase 5
Parent terms: is a cullin-RING ubiquitin ligase complex
